# Cadmium Induces DNA Synthesis and Proliferation in Macrophages

Organism: Rattus norvegicus
Source: PathWhiz, Enrichment Map gene sets
Note: members projected from human orthologs

Genes (12):
Hras, Itpr1, Map2k1, Mapk1, Mapk3, Nfkb1, Nfkbia, Plcb1, Prkca, Prkcb, Raf1, Rela

Identifier: PW109282
